Organism: Homo sapiens
Source: ChEA3 tissue library, hematopoietic
Content: genes co-expressed with the factor in samples of this tissue

Co-expressed genes (300):
NOX5, DHX57, RP11-566H16.1, IGLVIV-53, RP11-112L18.1, PIH1D2, CDK2AP2P3, RP11-341D18.6, OR4C3, BX842568.1, AL353997.11, OR2A14, OR12D3, PHB1P16, CTD-2020P22.1, LRRC31, OR4C46, GTSF1L, CIMIP7, CRISP1, UQCRBP3, OR8J3, TRPV4, PLEKHA3, RPL5P19,
CDK2AP2P1, RP4-604G5.3, AC140725.8, RP11-589M2.1, PTGER4P2, OR4C7P, AC027612.3, RP11-439E19.6, USP9YP9, KRT18P8, RP11-492D6.3, RP11-362I1.2, RP11-234P3.4, TRIM75, CHI3L2, RP11-554D14.1, TMPRSS11BNL, YME1L1, LA16C-2F2.5, RP11-382F24.1, KRT17P5, HTR1E, TAF1A, HHLA2, RP11-405F3.2,
RP11-75L1.6, CDK2AP2P2, GPR158, CGB2, DNAH11, AC068042.1, OR1S2, MAGI1, ONECUT3, NXNL2, SLC16A10, DNAL1, ATP2C2, LHFPL5, AC010894.4, KRT18P10, AIRE, CIR1P3, MDH1B, SHISA9, CA14, OR1X5P, BEND2, C2orf92, GSDMC,
XKR9, OR1S1, PNPLA3, WDR17, PDPK2P, RP11-434D2.11, CNKSR3, AC002429.5, SPATA2P1, ZNF771, AL691477.1, RP11-119H12.4, UGT2B27P, L2HGDH, PSPH, KRTAP21-1, PDE4C, BCAS4, ARHGAP5, HCFC2, DOCK8-AS1, EFCAB12, PCDHB13, RXYLT1, ANKRD33,
RP3-521E19.3, ARHGEF4, FAM151B, SLC28A2, KRTAP9-6, ZNF81, WTIP, FBXO27, TRAV12-3, SLC22A9, CYP27C1, MOGAT3, MGC2752, NPFFR1, GGT5, HERC2P8, MOBP, ZNF785, ZNF793, GTF2IRD2, KRR1, OFCC1, HERC2P5, TMEM130, KDM4E,
MAS1, SHROOM4, UBAP1L, AC008132.13, ZNF716, ZNF382, PCDHA5, LL0XNC01-220B11.1, HAVCR1, ABCC9, LDHAL6CP, PODN, ZNF969P, INSYN1, ACTR3C, OR51D1, TCF23, CPT1C, SLC25A34, CHST6, CAPN7, HSPA4L, LRRC74B, KIR3DX1, STRA6,
PIGR, CEACAM19, RP1-296G17.3, ZNF774, CCDC198, ABCA8, RP11-111M22.2, GGT6, SULT2A1, OLA1P3, CCNYL2, CDH18, SLC36A3, ODAPH, SLC35F1, DENND2A, MUC15, SSTR2, TMED3, MPLKIP, ABHD12B, MYCBPAP, RP11-680E19.1, MAEA, KCTD19,
MIR9-1HG, JAM2, MYH7B, TTLL4, CIBAR1P2, PRELID3BP1, PRKN, SLCO1C1, ZNF829, ARFGEF3, TMEM169, INGX, RP11-15G8.1, YWHAQP5, ALPK1, CCDC142, PTGIR, GRK1, TNNT2, TTC16, CTD-2192J16.15, RP11-809N15.3, CLCN2, SLC29A4, PYGM,
GLB1L3, CEP126, PLA2G4C, ACOT11, RFTN2, RORB, RP11-346I3.2, TSPAN10, ZNF843, HSD17B13, SNTG1, KCNA7, TMEM239, DRAXIN, HCAR1, MYO15A, EEF1A1P11, NIPA2P1, AC016712.1, PSMD10P2, ADAM29, IQANK1, RNF222, GREB1, OR10K2,
AC073065.3, RPS3AP26, MARVELD3, HAP1, VSTM4, P2RX5-TAX1BP3, OR2A9P, Z97634.3, ASCL1, RPS3AP5, HEMK1, FGD4, KIRREL3, RP1-34L19.1, MIOX, IGSF1, LGI1, BAZ2A, C5AR2, SAMD5, CA5A, CMB9-22P13.1, ATP6V0D2, RIMS2, SCIN,
ADAMTS17, WBP2NL, PCDHB1, PCDHGB8P, TIGD1, RPL7P23, EEF1A1P13, RPLP0P2, FRG2, CYP2B7P, HAMP, PANO1, OTUD7B, FER1L4, ANGPT4, TMPRSS4, SYP, LAMB4, GPR157, STAC2, TPGS2, RHBG, RP11-428G5.7, C9orf85, CH507-210P18.3,
ZNF594, RNF207, ASGR1, TFAP4, VSTM2A, MCMDC2, A1BG, MTCO3P43, RSU1P2, OR4G2P, SYNPO2L, CTC-543D15.1, USHBP1, CTRC, EYS, RP5-905H7.10, TYRO3, MRPS17P1, BPHL, ZNF19, ZNF157, KCNJ6, PRKCH, MITD1, FGFR2

Transcription factor: ZSCAN4 (zinc finger and SCAN domain containing 4)
